Gene list: BLADDER
Species: Homo sapiens
Database: Enrichr library TISSUES Experimental 2025
Set type: genes or proteins expressed in a tissue or cell type
Resource: https://tissues.jensenlab.org/Search

Genes (1889):
LRRC4C, RNPC3, DEFB1, SLCO3A1, PI3, CPXM2, LOC102723655, EBPL, SUMF1, RTP2, KCNH6, RUVBL2, ARID5A, PAFAH1B1, ETFRF1, ATN1, ZNF76, PAQR9, DCAF5, INTS10, GRIN2D, KLF11, KLRG2, FGFBP2, TIPARP,
GLG1, NOP53, SORD, SLC25A28, RSRC1, SF3B3, ZHX1, CDH18, AP2B1, PDCD2, COL19A1, GPATCH8, KMT5B, MRPL44, PRTG, AJAP1, RPN2, TCN1, KHDC1, DDB1, RNF128, PTPN11, TKT, B4GALNT4, FAM168A,
ESD, SPARCL1, OR8K1, MAGEB16, SVIL, URI1, TLN1, FLOT2, ALKBH7, CELSR3, RPL7L1, MEGF11, VPS26A, CITED2, SLC50A1, TAF11, TBC1D1, HOXC5, ZDHHC9, TPH2, FNDC8, ADD3, CSGALNACT1, AGRN, TMUB2,
HERC1, FBXO25, BANF2, OR9K2, MED13L, PCDHA6, FAM229B, SLC4A1, MKKS, ATF7, FBXO9, MEST, ATIC, CD163, KRT3, SECISBP2L, SGMS2, PSPC1, FAM111A, ARCN1, SPATA31D1, RPP21, CRLS1, IL1RAPL1, CACNG5,
ODAD1, KLF6, ZNF217, DNAI3, RC3H2, PRICKLE4, PLXDC1, EIF5B, ZNF165, MARCHF10, STAC2, USF2, TSACC, WDR73, CST7, CH25H, ZBED11, STX1A, RSPO3, PIGQ, EPB41L1, FRA10AC1, CACNG1, SMNDC1, NABP1,
RPS16, SCOC, FNDC11, ZNF146, DAPK3, TMEM151A, DNASE1L3, SLC35D3, LMAN1, MAN1B1, DRC10, ANKRD61, KRT2, SMIM15, SIGIRR, HNRNPA3, BPIFB1, CNBD2, HBD, OR51T1, HMSD, RPS9, HIP1R, KCNH3, ALG8,
FERMT3, IL36A, LGI1, NAPG, RNF149, SCTR, LCOR, ANO6, ADAM33, CNTD1, HNRNPUL2, COL6A1, SLC9B1, NBEAL2, PKIG, DNAJC2, GRM8, SPEF1, RRN3, NDN, HEXB, PCDH8, ANXA11, SPATA12, LRRC73,
BPIFB3, RAMP1, GGA2, SNAI1, ATOH7, RNF11, NSMCE2, KDM3A, KRT6C, SRGN, STX19, HPX, ASXL1, ANKH, ABCC12, TRIM25, COQ8B, ZFAND5, TMPRSS11B, MIS18BP1, ETS1, ELF3, GPR137, VENTX, PHF11,
UGP2, EN1, MED25, CAVIN1, OLFM4, PITPNA, MS4A5, SKOR1, KRT37, KHSRP, FOXD3, HNRNPLL, GRAMD4, PDSS2, ZNF891, NWD1, AMH, KRT36, PRSS53, CHI3L1, HARS1, TMEM150A, APEX1, CHODL, NAA60,
OR4C3, METTL5, BFSP2, FAM114A1, VOPP1, TXNDC11, RTL4, FBH1, LGSN, UNG, PACSIN2, MON1B, ZNF410, CXCR4, DGCR2, ANKRD13D, ACOT4, LRP11, KCNJ10, SLC37A3, NEFH, CES1, DUSP2, CORO2A, KIF6,
FNIP1, KANSL2, SPAG6, INSYN2B, LEO1, ZBTB37, NNT, DUS1L, RNFT1, CCDC172, TPM4, SSBP2, NAGK, CCNL1, KCNN2, USP9X, WDR75, SIAH2, GRHL3, USP17L21, LRTM1, RPL6, GPR19, FBXL5, CCL20,
DSG4, ZNHIT1, SUN2, FAM76B, NDUFA10, SPZ1, SELE, UNC13C, PLAGL1, CNTROB, MRPL10, GAL3ST3, ARRDC4, FPR3, GGN, JOSD1, PHB1, SPX, CCDC62, NFKBIZ, MAFF, DDAH2, TMEM181, VSTM4, TALDO1,
UBE2QL1, HIGD2A, GDPD2, EZH1, GSR, OR10V1, EHMT1, GALNS, KRT71, EPGN, TPM2, DDX17, LRIT3, PDGFD, CKLF, ABCA12, DUSP13A, CCNB1IP1, LMNA, CAPN1, SCGB2A1, UPP1, ANO1, OR4X2, TP53I13,
AIRE, RFX5, OR6N2, NPIPA9, TIPRL, TMC4, P2RX2, DCTN1, MAB21L3, EML2, YME1L1, CARTPT, KLHL5, TMEM128, SHC2, XRCC6, GPR88, MSTN, IFI6, ANXA4, IDS, OR13D1, SLC40A1, UBTD2, DMRT1,
ADAM28, SPOCD1, MORN2, C2CD4B, KMT2E, CIRSR, S100Z, PIGR, IL25, SLC22A14, GLIS3, ACOT6, DMRT2, CAPN9, ANGPTL5, BACE2, NME2, TUFM, M1AP, METTL21C, SDCBP2, BEND4, PGBD4, SERPIND1, TUBA3D,
WNT5A, NFE2L1, NREP, DBNDD2, KCTD2, GPR63, ADIG, ANPEP, MMUT, HBZ, AFF1, ZZZ3, NAT9, SYNRG, ZMIZ1, H1-6, TMEM54, TPRA1, OR51M1, OVCH1, BTAF1, SMTNL1, LMOD1, PSMD11, PCF11,
ZSWIM8, NPVF, TAF9B, AFG3L2, IP6K3, STXBP3, EDNRB, TNNT3, SLC25A44, TDRD12, NSMF, ECD, EEPD1, SNX31, F7, POMT1, SHISA6, IMMP2L, TUSC3, FLG, MRS2, PIAS3, LMO7, EXD1, TVP23A,
COXFA4L2, TNFAIP8L2-SCNM1, SPRY1, CYP46A1, OSGIN2, PER1, TFDP2, CD3D, NSA2, TLR9, KRTAP24-1, KRT77, TRIM61, CLXN, GSC2, EMILIN1, MLXIP, ARHGEF12, UGT2A3, ETNK1, UBE2J2, CCDC89, AQP11, GLIS1, RABGAP1,
ITGA1, SMOC1, EME1, NYAP2, TMEM60, VPS37D, IL1B, CD5L, PILRB, KEAP1, FAM193B, HNF1B, KLF3, LYSET, ZMIZ2, FSTL5, CCDC28A, ITIH6, ARL13A, WDR33, RNF146, KLHDC8A, FAM53C, BTN1A1, GARIN6,
KHDC3L, GDI2, ZBED2, MANBA, TMEM196, LMOD3, MBD5, GTF2H3, CXCL6, STAT6, EPS8, ITGB1BP1, H2AP, TSHR, CAMK2N1, NUS1, SLC6A15, RYR3, RGS2, EVPLL, IL7R, CMIP, CCNT2, ITPKB, ABCC4,
LRRC4B, LRRC69, MAD2L1BP, FARSA, SLC6A6, USH1G, DYNC2LI1, LDHC, ZNF24, ILRUN, TMEM266, MARS1, DDAH1, DHX9, CCT3, TUT1, ATP11A, LOC102724023, TRIM58, RALY, PLAAT3, CLCN3, GALNT8, ERBB3, ETV1,
CRHR2, KRT7, ACTR1B, NFYC, STARD6, BRD9, FABP5, WFDC8, CCDC82, CBR1, CABS1, PRSS55, RASGRP3, WEE1, CA2, GGT6, PDZD9, OTUD7A, IRF1, CARD8, SCARA3, BMP2, MRGPRD, KRT75, OR1Q1,
IFT80, PRR7, RSRC2, TTC17, SMPDL3A, TLK2, PPP2R3C, ZBTB44, FBXW4, F12, ADAMTSL5, CDHR4, SLC25A39, EFCAB10, GABRR2, TPGS1, ABAT, ING3, LPIN2, CREB3L1, C8B, HOXA2, PYURF, AKAIN1, TINF2,
HNF4G, GINM1, MPRIP, PLIN3, TXNDC15, NPB, NPIPA5, ISG20L2, PCSK7, UBR4, SEL1L3, MDM2, SLC7A7, INF2, CENPX, SCARB1, ANAPC13, RND1, SERF1B, CEP57, KAT2B, RNF115, LENG8, AARS1, PHAX,
EIF3CL, RNF207, ARL5B, GPS1, DALRD3, ACP5, RMND5B, EPS15, DDA1, TAX1BP1, GARRE1, TMEM175, FNBP4, CCDC88B, SESN1, LAPTM5, NONO, SORBS1, GLT8D2, SLBP, NDST2, SLC4A8, SPNS2, H2BW2, BCL2A1,
HMGCR, TRIM47, SIL1, RIPPLY2, LKAAEAR1, KRT32, TMEM167B, NUMA1, TMEM14A, MYF5, SERPINB5, VGLL1, CES5A, HMGN3, MAU2, ZDHHC14, FASTKD2, RPL19, HDGF, KPNB1, FSTL4, FAM227A, PAH, UNC45A, LPAR6,
UHMK1, ZNF561, FFAR4, VARS1, H2BW1, TMEM233, LAP3, ARL4C, ROCK2, CUX2, B4GALT5, NFKB1, APOB, NKG7, ZNF655, USP17L10, GABRG1, SSBP3, FBL, ITIH5, FBXO38, ESR2, CTSG, SNX9, SEPTIN10,
CCL5, MARCHF2, CYP1A1, MTUS1, SLC22A25, QRFP, SLC35B2, TAF1C, DCST1, H4C15, GNPTG, MED14, ANKRD7, CUZD1, KCTD20, LRP5, PLA2G4D, BIRC7, SNN, PPP1R16B, POLD4, MFSD11, SERTAD3, ANXA2, MGRN1,
HMGCS2, LRRC26, MCF2L2, SOCS5, TMEM45B, NUCB2, SNRNP35, CLIC1, CLEC10A, MUCL3, UBE2B, DUSP5, MXRA8, RARA, HBEGF, THBS1, SCRN1, HSDL2, TCEAL4, PIAS1, ADAMTS20, SF3A1, MRAP, RPL35A, PNLDC1,
CIMIP2A, HSD17B11, ALDH18A1, ARPC1A, PTOV1, LRPPRC, TRAP1, RFPL4A, IER2, SLC6A8, TMEM127, KRTAP8-1, YTHDC1, CXCL9, ESPL1, GARS1, ANKRD34B, TDP2, NCOA1, MYO1H, RNF187, PDLIM7, NME6, RASSF7, BCOR,
PPIB, MED17, DDI1, TIGD3, HYAL4, IFNE, MYCL, H4C7, POLR3E, APMAP, GOLGB1, KIF25, LCT, AKIRIN2, CENPI, PTF1A, ZNRF1, KIF18A, IDH2, RNF4, HNRNPA1L2, SLC51B, OR2D3, KLF9, KAT8,
CD300LD, RTP3, PFN1, TGM6, RAI2, FAM13A, APPBP2, KRTAP23-1, CSNK1G2, ATP8B2, MSH4, SOFU1, ZNF280D, FXYD5, GARIN1B, SMC4, P4HTM, CSRNP1, SNRNP25, ANKRD49, HSPA1L, ZFAND2A, TAMALIN, RGS1, IL22RA2,
NLRP4, GADD45A, INTS14, GEMIN7, GPR139, ZNF664, ITGB1, TRIB1, MRPL51, CHRNA4, DRAM2, YIPF1, RGCC, COA1, TRPM1, FAM221B, GLT6D1, DLC1, ACAA2, ASB5, MYLIP, CCDC150, GLIPR1, DDIT4, FYRD1,
PLET1, TRIP10, TREML2, FHL2, LMO2, GPS2, PKD2L1, RIPOR2, GNPTAB, CD320, RND3, BAIAP3, PLK2, TAGLN3, MADD, DRD4, TMEM59, IRX1, EPC1, FOSB, ANKRD12, UCN, MAP3K11, NOBOX, SLC35H1,
OR10Q1, PILRA, GPR173, RNF222, KRT84, ALDH1B1, CALHM3, TMEM50A, CDC42BPB, OR10X1, WNT16, TNFRSF17, SLITRK2, STYXL1, USP17L20, DYNAP, TRIM7, NPIPA2, OXCT2, ARRDC2, CYB5D2, SAXO5, ARL14EP, TCTN1, ZNF80,
NKX3-2, CST9, SOCS3, GUCY1A1, UGT2B15, SH2D5, CACNA1E, CDT1, KRT12, ANXA6, TENT2, SMAD7, MXI1, ZDHHC17, PXT1, OSER1, MED21, POLL, HSP90AB1, MSL2, SPATA9, VCP, BNIP3L, HHEX, KEL,
TOP2B, UCP2, ADAM29, MRPL42, GJC3, KRT13, SIGLECL1, CRY2, ABCF1, ANXA3, CHKA, LAMA2, DIXDC1, GJA4, ECHS1, MPPE1, RHOBTB2, NLRP7, PRKAA1, APH1A, FBXO32, SLC4A9, TMEM98, TWSG1, DUSP15,
KLF13, CD1B, OIT3, EEIG2, HSPA1B, PGM2, CYTH4, KLB, ELP4, DPH6, KLK11, ATL3, MB, ATP2A3, BDKRB2, CDH12, LARP4B, ALLC, KRT78, STK16, UQCRC1, CRIM1, SLC60A1, TMC5, EGR3,
LMBR1L, PALM2AKAP2, NHLH1, MAP7D2, PPARD, RHNO1, MCHR1, PLAAT2, ZEB2, PITX2, CIB4, XK, ENTPD4, PTPN13, DISP3, EVI2A, MAP10, SLC25A12, H1-8, AKIP1, DUSP22, RBBP8NL, MITF, PITPNB, DSG1,
KRT72, IDH3A, ECH1, NAE1, CYP27C1, FAM131C, GPBP1, NT5DC2, LLPH, MMADHC, IFT52, FAXDC2, LRBA, HMG20B, RNF220, PCGF3, RBM46, THAP11, MAP4, SPRYD3, USP17L18, CD164, SERINC2, TCTA, MEI1,
RUVBL1, TMEM9B, FOXF1, LRPAP1, MBD6, SCAF8, C4B, LENEP, PPEF1, DACT2, MS4A4A, FGL2, PTS, SLC35B1, YPEL3, CDC42EP5, NXNL1, MFSD6, LYRM1, CCL3, PCDHB12, TMEM14B, SECISBP2, CNOT12, LYSMD3,
KRT27, ELP5, IP6K2, MYOF, PPP1R3C, MYOG, PLEKHB2, SPDYC, ZNF804A, CXCL17, USP44, F13A1, GRM7, EPSTI1, TM2D3, TLCD2, CD58, PNPLA8, KCNK1, EGR1, COL6A3, GLIPR1L2, WASHC5, KLF10, STK40,
MDH2, SAMD15, WDR83OS, KANK4, CCDC117, GFAP, XKRX, OPTC, FAM9B, GPR22, PIK3C3, THSD7B, PARP3, ARL5A, RTRAF, PPDPF, EIF4A2, CNN1, FLOT1, SLC41A1, PLCB2, SLCO1B1, SSMEM1, COLEC10, IMP4,
SPTSSA, DEFB129, KAT5, OR6B1, LRRC53, CLPSL2, EMILIN3, ALX1, ARL4D, ZCCHC24, ITIH2, SCN1A, PRM3, VASP, ANKRD24, MCCC1, CCL19, LOC102723553, BHLHE23, SLC9A3, NUDC, VHL, SLC52A1, PCCB, HADH,
SENP6, GMPS, CDC25C, RRH, TMEM183A, ARID1B, COL20A1, FSD2, WDR74, OTOR, NSD1, SMC3, ABHD2, GPR135, TAAR1, ACSL3, PPP1R7, GPR31, SPMIP8, KCNE1, PRKAR2B, PPHLN1, ZKSCAN1, PKM, TMEM176B,
SEC23A, USP17L15, SSNA1, B3GNT3, WRAP73, RTP5, IL15RA, FHIP2B, KMT5A, NR2C1, LEMD2, INO80E, LSMEM1, GUCA1B, CRACR2B, DNAJC11, CS, CARD14, CORO1C, C1QTNF12, UNC93A, TMIGD2, OLFML1, GAB4, SH2B1,
LETMD1, TMEM106C, AMZ1, ZNF280A, OTP, C4A, PPP1R12C, SLC46A3, TATDN2, CDYL, KLHL24, OR51Q1, TSC22D1, DYNLT2, CAVIN2, SLC35A5, DPH1, ANGPT4, EPHX4, HDAC2, SINHCAF, NUP93, VAPB, CABP5, C1S,
DACH2, ARHGAP40, CHCHD3, HDAC10, DRD1, EFCAB3, NCR3LG1, HS2ST1, UCN3, PCDH18, ATP1B4, TRIOBP, CTPS1, VGLL4, ADCY4, MEIOC, F2R, MSMP, TGFBI, LHX5, ZNF544, PRAME, DPPA2, AKT2, MTAP,
EIF3B, GAA, USP3, ZNF530, C1QL2, CXCL8, BSPH1, SLC39A9, KRT6B, CPT1A, INSIG1, DSTN, NUCB1, MEPCE, DDX3X, CTSE, RBIS, ASDURF, APTX, PADI3, RRAS, TARS1, IFI27L2, TAGLN2, UMAD1,
ACOT9, GPR137C, FBLN5, CKB, ZFC3H1, SART3, LILRB4, SLC25A29, HAP1, RFPL4AL1, FCHSD1, COPG1, AP1B1, FNIP2, KRT33B, ASTL, IFNGR2, ACER1, KRT26, EFCAB14, DNAAF1, MAGEA11, GPHA2, RAD51C, ANXA13,
CYP4F3, PSMD2, ENTHD1, LMNTD2, KCNG3, PAICS, CD52, RNF130, AK3, IFI44, RRP36, KCNK5, H1-7, IARS1, ANKRD33B, ADIPOR1, TMBIM4, TDG, TCAIM, SDHAF2, DYNC1LI2, SLC25A38, NSFL1C, TMEM74, NDUFS1,
ARRDC3, ADGRG4, CYFIP1, KLHL31, ADGRD1, WSB1, FEZ2, OR7A5, PPEF2, TPP2, SUSD6, PDCD6IP, VWA1, DYRK4, BCAM, ZNF263, NUPR1, DCAF12, SCAP, KCNRG, CRTC2, CINP, MROH9, PLXNB2, MMP26,
AGPAT2, CLN3, FBN3, CSMD3, POLR2F, SIVA1, PRELID1, NDUFB4, SWI5, TRMT2A, HNRNPM, DCTN2, PSME2, UNC50, LRRIQ1, HMG20A, PSMB11, MTIF3, KANK1, KRT35, SLC25A27, CHFR, OR4C15, HNRNPK, TMEM9,
ACVRL1, RCOR2, KERA, TMED6, ARL14, EPC2, SCN3A, GPR160, DNAJB1, DRC2, NT5DC4, C1QTNF4, MUC20, SLC9A1, HSP90B1, KLHL14, SPOUT1, MED8, CCDC15, SLC31A1, MMP19, HOXC8, YIPF4, FPGS, SMG5,
MINAR2, CA1, EIF3I, PROKR2, SETX, RHBDL1, EHD1, EIF2S3, UCP3, MYO7B, DLG5, MUC13, THAP12, RGPD2, PHEX, MMP10, BANK1, EMX1, SKA1, TMEM52B, MAGEB17, ADAD1, REPIN1, PIGF, DNAJC13,
ASB8, SPAG16, PRDX1, FBN2, LDOC1, SLC7A3, P2RY4, FHIP1B, DHH, JUN, SMCO4, PHF23, IRX6, CLDN8, CT83, VPS35, GRIK1, TDRD15, ARMCX6, OXER1, PGRMC2, LUM, TSEN34, GRAMD2B, FITM1,
PRDX2, INSM2, CCIN, MSL3, TRIM44, SLC60A2, PSMC3, UBALD2, ZDHHC16, GABRA4, TMEM176A, COPA, KIF14, PIM3, TRIB2, SMAGP, TMEM117, ROBO3, FLCN, LAPTM4B, PRP4K, P4HB, ZNF609, ZNF3, CXCL5,
PSME4, CD37, PPIAL4A, SLC37A2, DAZAP2, ARHGAP12, SLC38A11, ZMYND10, CERCAM, CCDC6, IRS4, GNB1L, KCNA5, EFTUD2, WFS1, LRRC74A, CCDC85B, PPA1, ALDH4A1, PCCA, DEDD, EIF4A3, INSC, NXPE4, PSMD5,
GPR21, KCNJ15, USP1, FUBP3, ATP6V0E1, SHLD2, CKM, ALOXE3, ACO2, PALLD, DLGAP2, SYT5, UBE2Q2, SLC10A3, JUND, MTMR11, TAGLN, WNT3A, CCNP, SPOP, LPAR2, ZNF488, CFAP157, ENC1, CCNH,
TOMM6, BOC, UBA2, SELENON, DNM1L, MEDAG, WFDC1, BET1L, SNRNP27, QRFPR, UGT2B28, MYPN, EIF3A, PPP1R15B, ZBTB7B, PRR15L, MAEA, BARHL1, MFSD6L, PLEKHD1, METTL23, ITM2A, TAS1R1, CRH, RIMKLB,
CDC37, LAMA5, GTF2E2, SGMS1, MAB21L4, EZR, MRFAP1L1, ARL4A, YJU2B, CCR9, LIPJ, RAMP3, WDR88, LEKR1, IZUMO2, TSPAN17, NRN1L, CCL13, TMEM69, MAZ, TRPV6, PTGS2, NCK1, MED15, PLLP,
EPB41, UGT2B17, PDGFC, RPS18, YAF2, LHFPL3, CFAP299, SNAI2, FKBP5, ARHGAP15, TCP11X2, SCGB2B2, COQ4, NANOS1, FGD2, CDCA2, CCAR2, DNAAF6, DYNC1H1, RSPH14, REG3A, CHD9, SCN2B, SNRNP200, RETNLB,
EIF3G, JMJD8, COX11, ULK3, NFYB, CCNDBP1, NOL4, ZDHHC6, MRC1, CYSLTR2, CALML4, SYT6, CTSD, TNFRSF10B, NPM1, GNAQ, PPA2, ZSWIM7, KCTD4, RIMS2, KCTD12, RNASE11, PYGL, CKMT1A, HNRNPL,
PCARE, USP17L2, FAM219B, RAB41, CYLC1, TBC1D8, TMEM39A, SYT2, ETS2, ATP5PD, C1GALT1C1, HTR3B, GPR83, CYB561, NDP, DRICH1, TDRD1, USO1, BCO1, DAW1, ABCC2, KCTD8, RGS6, TAF13, ZNF32,
CYP3A5, OSTM1, GVQW3, SMARCC2, RCOR3, NPIPA8, LIN28A, PTPRC, CATSPERZ, CEBPB, DIPK2A, BIRC2, FANCL, TXNDC5, HSPA1A, TRNAU1AP, SYNPO2, SPTSSB, PFKL, CHIC2, CCDC159, IL10RA, CCDC184, DEFB131A, NFATC2IP,
YIPF2, PLPP5, GFI1B, KRT28, IFT20, TESK1, FAM78B, STARD3, CCDC102B, ERAL1, SLC39A11, HRH4, IRF6, FFAR3, SLC35F4, LRRC47, FAM120AOS, ATP6V1A, EXOC5, SPATA45, ZDHHC18, TRAF3IP2, CLDN12, IRF2, GABRB1,
CXCL1, ERV3-1, CTDSPL2, IL13, PSMD13, ATP5F1A, ZBTB35, USP22, TUBGCP6, CLDN2, SH2B3, BAG3, TC2N, SPTBN1, CLDND2, NT5E, MUC5B, TRIML1, CDH22, PNLIPRP3, KDM4E, CXCL2, CXCL16, SS18L2, EIF2S3B,
SETDB1, TRPM5, UPF1, SHISA5, SYT9, TNFSF10, DDX39A, RLN3, INTS12, CPXCR1, SGSM3, HES3, DRP2, KARS1, KLF14, MYO1F, CMTM3, SEPTIN8, MEX3C, MED23, TUBE1, APOA5, SLC2A4RG, TEX22, ERP27,
PEX13, CCL28, KDELR3, IGSF1, HAUS4, CIB3, LRRC3B, HAPLN4, SPECC1L, CHRAC1, ZNF474, DYRK3, PLVAP, PDE11A, CKAP5, TMEM86B, BMP4, SLITRK6, TEX35, EGR2, MOAP1, POGK, DES, ADGRL4, OR11H4,
NOL7, INTS3, ITGB6, PSMC5, ALAS2, KASH5, TRIM49C, OR2K2, GLRA1, CD27, RIPPLY3, AKR1B15, TSR3, DYNLL2, OTOP3, LMNB1, PFKM, TMEM35B, RARG, GFPT1, ABCG8, AFM, CSF1, SLC22A24, RGS4,
MATCAP1, TMEM215, RAMP2, TM7SF3, FCMR, CNN2, MGAT5B, POLE4, SFSWAP, GSG1L, ETF1, ASIC2, KRT25, MARCHF8, FRMPD2, AAGAB, FBXW2, ADCY1, MFNG, GOT1L1, TMEM216, LOC102724428, SERINC5, ABCG4, ABHD1,
BAIAP2L2, GABRB3, IQCK, GJB2, KIAA2012, TNXB, ESRP1, USP33, SLC26A3, NHSL3, PXMP2, URM1, HSF4, SAMM50, CHI3L2, TNPO1, CDH20, HBA2, CDC25A, CDK10, KAT6A, PSMC2, ESRP2, CEACAM7, DLX3,
UTS2B, ATP6V0B, DBNL, ST8SIA6, WDR6, PLK3, CKS2, CHRNA1, TMEM47, IFT22, EFEMP1, CCSER2, VCL, DHPS, JAZF1, MYF6, EIF2S1, DHX32, GALNT11, ZFAND3, PRMT7, OR6P1, PCGF1, ZSCAN18, GPD2,
TLX3, GCSAML, FAM168B, CD69, BLOC1S6, TTC7A, IGSF9, NPLOC4, OR14K1, FADS2, TNNT2, BARHL2, NAA20, CNDP2, GALNT15, LRRN4, ZNF302, FAM174B, NLRP2, ZBED5, UBE2W, KPNA7, GART, SF3A3, SF3B1,
APOL5, FILIP1L, TWF2, EXOSC9, SLC61A1, BTBD2, TAF12, SLC5A1, ATRAID, JDP2, LRRTM1, MTSS1, FKBP3, SLC12A8, PFKP, ENO1, PYGO2, KCNJ6, PPARG, SALL1, TNIP3, MMD2, TSPAN7, NR4A1, NIPAL2,
OR2Z1, CORO1B, PHF14, SLC35A4, PHYH, COPB2, ZGRF1, IL20, TESMIN, UBE2U, CYP4F12, NEUROG2, HEATR9, WBP1L
